Organism: Homo sapiens
Source: Harmonizome dataset GeneRIF Biological Term Annotations
Set type: biological term
Association: gene-biological term associations from literature-supported statements describing functions of genes
Measurement: association by literature curation

Genes (404):
CYP19A1, FRMD6, SQSTM1, SIRT3, NTRK1, CHRNA4, ABCC9, GRIN2B, NME1, LAMC1, TLR4, ESR2, MIR590, ADAM9, CERT1, NGF, MAP2K1, DAPK1, SREK1, DOCK3, CST3, NRGN, CDK5RAP2, FAS, RAB6A,
KLK7, ATF4, HPCAL1, KLK10, PDIA2, PTPA, HACD1, CNR1, SSTR4, ACO1, EPOR, PDK1, NGFR, BCHE, GAL, RPS3A, GART, CCL2, BLMH, BACE2, LEP, SIRT5, SORL1, THRA, DYRK1A,
MIR34C, EIF4EBP1, DHCR24, DBH, ALPL, TAC1, GAS7, CXCL8, CDK5, PRNP, HLA-DRB5, ATP2B1, UGCG, CDK1, CDK11B, SNCA, LAMA1, GOLM1, PRKACA, SIRT2, TRPM7, PAWR, TGFB1, ADIPOQ, NR1H3,
GH1, CLSTN3, FASLG, CTSD, PTGDS, NEFH, CXCR3, TOMM40, CIAPIN1, DRD3, PTGS2, ABCA7, RTN4R, SREK1IP1, PTPN5, SPPL2B, MPO, STUB1, AGTR2, PLA2G3, IFNG, PCMT1, IDE, ABCA1, APBB2,
PCSK2, E2F1, GPHN, PIN1, CAV1, MME, ADAM10, ERBB4, EIF4E, CD33, MIR206, NTRK2, BIN1, CTNNA3, PARK16, GRK2, BCL2L2, RELN, CYP46A1, SLC1A1, IL1A, NRDC, SIRT1, LRP1, DNM1L,
TRAF2, POLG, LRRTM3, CNR2, APCS, CALHM2, PPARG, BCL2, MCPH1, MAOB, CNTN5, MIR146A, TMED10, CASP6, NPPB, MMP9, ACE, MAPK8, NUMB, NME2, TTR, ATP7B, MS4A4A, RHBDF2, RAB7A,
IL33, BCR, AQP1, TREM2, CPAP, TPI1, APP, PLA2G4A, APLP2, CTSB, COX10, RAB29, SNX1, TNMD, TNFSF10, DDIT4, MARK1, TFCP2, NACA, EIF2AK2, BLVRA, PON3, GRIA1, GBA1, DLST,
CALHM1, APOM, TGM2, GABRG3, IL18, SP1, CD14, SLC1A2, GABBR1, NAAA, CA2, CRP, ITM2B, PSEN1, DAB1, EEF2, CALM1, PSEN2, RTN4, LRP8, FABP3, BRCA1, PON2, AIFM1, APOD,
NRG3, YWHAZ, HFE, TARDBP, TNFRSF1B, GABRG1, ABCG4, PPP2R2B, CETP, VDR, PLAT, SYPL2, MTR, BST1, BAX, PRDX1, ENO1, APBA1, SERPINA3, ARC, ESR1, HMGCR, HMOX1, GRIA2, BECN1,
SORCS1, ABCG2, SERPINI1, RAB27A, NFKB1, PCSK9, NLRP1, SLC24A4, APOB, IGF2R, GSK3B, NTF3, PAK1, TMEM106B, NOS3, MICB, TGM1, STXBP1, CLU, ANK1, KCNC4, RABGAP1L, CDH2, MTOR, IL10,
TP53, EGR1, APOA1, MAPKAPK2, KEAP1, HNRNPA1, JCAD, SERPINA1, AKT1, MTHFR, ECE1, VEGFA, HLA-A, NRG1, LGMN, SLC8A1, COL25A1, APOE, ATF2, BMP4, IRAK1, CR1, ITIH4, CACNB2, PCDH11X,
SELP, NEFM, SLC6A4, PARK7, CHRNA7, NCSTN, CCR2, MSI1, TLR2, HTR2A, PTGES3, NR1H2, CAPN1, DPYSL2, ANG, ANXA4, KALRN, APOC1, HDAC6, HMCES, BDNF, CREB1, SPON1, GSTM3, CBS,
VSNL1, ATP2C1, NR3C1, SOD1, QPCT, GAB2, COL18A1, CSNK1D, APH1A, HSD17B10, PRKCD, IGF1, OLR1, SCO2, BACE1, PRDX2, CNP, ACHE, FYN, RAB4A, IL23R, MICA, NES, TNF, IRAK2,
CALHM3, MIR144, ABCB1, MAPT, DNM2, SLC19A1, ABCC4, ASPM, GSTO1, PZP, CAMK1, NCAM1, CASR, SLC6A3, IL6, IGFBP3, SST, RANBP9, SLC39A6, IL1B, GRIA3, UNC5C, CHAT, GABRG2, MRE11,
NEDD9, GMFB, PLAU, TNFRSF1A, NQO1, CTCF, TRH, MTRR, HTR4, EEF2K, NGB, STH, GNAQ, AGER, SLC2A3, PON1, ANGPT4, NDRG2, POMC, ABL1, GAPDH, TFAM, BCYRN1, COMT, IL17A,
GRN, SLC2A14, GFAP, LEPR, MEOX2, AHSG, PCSK1, LRRK2, FTO, CDK5R1, PRDX3, TUBB3, CFH, ABCA2, USF1, DRD5, GRIN2A, UBQLN1, TSPAN12, A2M, PTGES2, NSUN4, SLC2A1, GNRH1, CDK5R2,
PICALM, TDO2, EIF2S1, GDNF

Gene list: alzheimer
